ATF5 (activating transcription factor 5)
Homo sapiens, TFLink, small-scale evidence

Targets (8):
- SH2D1A (SH2 domain containing 1A): inferred by curator [TRRUST]; PMID 18832568, 29087512
- DISC1 (DISC1 scaffold protein): inferred by curator [TRED, TRRUST]; PMID 17202159, 29087512, 12812986
- ID1 (inhibitor of DNA binding 1): inferred by curator [TRRUST]; PMID 18701499, 29087512
- BCL2 (BCL2 apoptosis regulator): inferred by curator [TRRUST]; PMID 21212266, 29087512
- EGR1 (early growth response 1): inferred by curator [TRRUST]; PMID 19531563, 29087512
- CREB1 (cAMP responsive element binding protein 1): inferred by curator [TRRUST]; PMID 29087512, 17140605
- CYP2B6 (cytochrome P450 family 2 subfamily B member 6): inferred by curator [TRRUST]; PMID 29087512, 18332083
- CCND3 (cyclin D3): inferred by curator [TRRUST]; PMID 16300731, 29087512
